GO term: cellular response to flavonoid
Species: Homo sapiens
Database: Gene Ontology annotations
Description: Any process that results in a change in state or activity of a cell (in terms of movement, secretion, enzyme production, gene expression, etc.) as a result of a flavonoid stimulus.
Identifier: GO:1905396
Parent terms: is a cellular response to oxygen-containing compound; is a response to flavonoid
Aspect: biological process
Evidence codes: IMP mutant phenotype

Genes annotated directly (1):
- IP6K2 (inositol hexakisphosphate kinase 2): involved in, IMP PMID:30624931
